Gene list: Mental retardation microcephaly unusual facies
Species: Homo sapiens
Database: Enrichr library Rare Diseases AutoRIF Gene Lists
Set type: genes associated with a disease
Resource: https://amp.pharm.mssm.edu/geneshot/

Genes (14):
MPI STAT3 CHAT PKHD1 HYDIN2 POMC PTER LETM1 RBM8A TG ZEB2 NSD2 MECP2 VPS13B
